Gene set: cholera
Species: Homo sapiens
Database: Harmonizome dataset GeneRIF Biological Term Annotations
Description: A primary bacterial infectious disease that is described as an acute, diarrheal illness caused by infection of the intestine with the bacterium Vibrio cholerae, which is characterized by profuse watery diarrhea, vomiting, leg cramps, circulatory collapse and shock. (Human Disease Ontology, DOID_1498)
Set type: biological term
Association: gene-biological term associations from literature-supported statements describing functions of genes
Measurement: association by literature curation

Genes (17):
CXCL12 MT-ND5 MARCO BPIFB1 ERN1 CXCL8 ARF6 RIGI IDO1 TNFAIP3 VCP DNAJB11 STAT3 APOB DERL1 FLOT1 ARF1
